# GLMP (glycosylated lysosomal membrane protein)

Organism: Homo sapiens
Source: ChEA3 tissue library, liver
Content: genes co-expressed with the factor in samples of this tissue

Co-expressed genes (300):
GBA1 DPM3 SCAMP3 PSMD4 PYGO2 TMEM150B PFDN2 KRTCAP2 SLC39A1 CHST13 MTX1 PMF1 COX8A CLN6 PRCC SMG5 MRPL24 SF3B4 APOE NAXE APH1A NDUFB7 NFKBIL1 CUTA LYSMD1
IGSF8 TMIE VEGFB ARHGEF11 GPAA1 C1orf35 MTNR1B TMUB1 SLC35F6 HS1BP3 OR10D3 ZNF687 KLHL22 PPP1R16A ABCD1 MAP3K11 CTD-2134P3.2 NECAB3 ENTREP3 TMEM9 PUF60 NELFE B3GAT3 OGG1 RPS28
SSR2 PIGT CTSD SHARPIN RPL38 CT47A12 BOLA2B TOP1MT PMVK FAM222A FLAD1 KLHDC3 HDAC11 NUPR1 HAX1 ZNF672 ACBD6 RP11-388K12.3 VPS72 TIGD5 CSTB AKR1B10 RBCK1 LSP1P3 ZFPL1
SULT1C2 TMEM115 STX10 COX6A1 POLR2L YIPF3 SAC3D1 EXOSC4 COMMD4 RPS27 HSPB1 GRINA PFDN6 RPS26 AMDHD2 NAIF1 GSDMD PSMB4 GPS1 VENTXP5 FN3K MOGAT3 RNF187 PNMA6A ALG12
CLK2 MESP2 NDUFB10 DNPH1 PACSIN1 NR2F6 FBXO27 METTL25B CSNK2B XAGE5 PTGDS RPLP1 IRF2BP1 ANKRD16 HGH1 THEM6 AP000859.4 ACOT8 RTN4RL2 GRN TRIM47 RPL30 CRTC2 SART1 JTB
VPS28 MZT2B IGHVII-44-2 LSM7 RETREG2 RP11-419C19.1 TIMM10 RP11-402P6.15 LAGE3 RING1 RNF208 EGLN2 ABHD14A ZBTB7B SAMD10 ANXA9 ANKRD39 ASB16 ZNF219 GPATCH4 AC024592.12 MCRIP1 HSD17B14 UBA52 RP11-30H9.1
ZNF696 AC012362.3 HDGFL1 AP5Z1 LCNL1 MRPL55 BICDL1 CLPTM1 EHMT2 RENBP MRPL9 CCDC124 DDRGK1 MRPL12 TOR3A FGFR4 COMMD5 LTAP1 RP11-655G22.2 FAU CNIH4 RPLP2 ATP5MF MIF FBLL1
RBM42 PTPN23 GLI4 SLC26A1 PGLS ERI3 C19orf53 INO80B GALK1 SCAND1 TSNARE1 ANGPTL8 TRMT2A ALG3 PDAP1 LMAN2 TOM1 NDUFS8 TLCD1 LRP3 TMEM150A NCSTN PCED1A TMEM101 FOXRED2
SSX2 ZNF787 PHLDB3 RNPEPL1 SNTA1 UBQLN4 MEA1 CYC1 SNX15 COA4 CTD-2269E23.3 BRI3 BOLA1 NDUFS6 BRAT1 FASTK ZNF517 GM2A RPS21 CEBPA MZT2A C19orf47 HSF1 CCDC97 SSX2B
UQCRB DUSP23 NHLRC1 CTB-23I7.3 UBE2Q1 NDUFA11 YIF1A CLN3 UBL7 NT5C3B MRPS21 PLOD3 TGIF2LX CCDC71 GHDC RPL23AP42 MYO18B VENTXP3 TYSND1 GAREM2 WDR13 THAP4 MAF1 THAP7 ENSA
ARF5 TRMT61A CLCN7 ABHD8 PYCR3 ADM2 ZNF428 SLC35H1 RP11-813B8.2 PPFIA3 ATP5MC2 SNAP47 GPX4 SIGMAR1 SHISA5 TEDC2 SLC38A7 CLDN15 ACP5 SOX13 PI4KB POU2AF3 LRRC45 RPL41 HSPA8P13
MESP1 DHX34 TUSC2 OXLD1 RAP2CP1 ELK2BP RP11-347H15.5 RP11-402P6.9 NPB NDUFS2 SCRIB SIX5 MLST8 AC009237.8 LAMTOR2 PPP4R3C NOXA1 REXO4 CDC42EP4 VCX ADAD1 CTD-2192J16.22 FAM3A RP11-514P8.6 IQGAP3
